Organism: Mus musculus
Source: Gene Ontology annotations
Aspect: cellular component
Evidence codes: IBA biological aspect of ancestor; IDA direct assay; IEA electronic annotation; ISO sequence orthology; ISS sequence or structural similarity; NAS non-traceable author statement

Genes annotated directly (36):
- Aaas (achalasia, adrenocortical insufficiency, alacrimia): located in, IEA; ISO; ISS PMID:26246606
- Atat1 (alpha tubulin acetyltransferase 1): located in, ISO; IEA
- Aurka (aurora kinase A): located in, IDA PMID:9245792; ISO
- Cdc16 (CDC16 cell division cycle 16): located in, ISO; IEA
- Cdc27 (cell division cycle 27): located in, ISO; IEA
- Ckap2l (cytoskeleton associated protein 2-like): is active in, IDA PMID:24260314; IBA | located in, ISO
- Clasp2 (CLIP associating protein 2): colocalizes with, ISS; ISO | is active in, IBA
- Dr1 (down-regulator of transcription 1): located in, NAS PMID:20562830
- Efhc1 (EF-hand domain (C-terminal) containing 1): is active in, IBA | located in, ISS; ISO
- Eml1 (echinoderm microtubule associated protein like 1): colocalizes with, IBA
- Eml2 (echinoderm microtubule associated protein like 2): colocalizes with, ISS; IBA; IEA; ISO
- Eml3 (echinoderm microtubule associated protein like 3): colocalizes with, IBA | located in, IEA
- Eml4 (echinoderm microtubule associated protein like 4): located in, IDA PMID:17196341; IEA; ISO
- Haus3 (HAUS augmin-like complex, subunit 3): is active in, IBA | located in, ISO
- Kat14 (lysine acetyltransferase 14): located in, NAS PMID:20562830
- Kat2a (K(lysine) acetyltransferase 2A): located in, IDA PMID:20562830; NAS PMID:20562830
- Kat2b (K(lysine) acetyltransferase 2B): located in, NAS PMID:20562830
- Kif11 (kinesin family member 11): is active in, IBA | located in, ISO
- Kifc1 (kinesin family member C1): is active in, IBA | located in, IDA PMID:16638812
- Map4 (microtubule-associated protein 4): located in, ISO PMID:21822276
- Map9 (microtubule-associated protein 9): located in, IDA (existence starts and ends during mitotic metaphase) PMID:18782428; IDA (existence starts and ends during mitotic prometaphase) PMID:18782428; IEA; ISO
- Mapk1 (mitogen-activated protein kinase 1): located in, ISS (existence overlaps mitotic prometaphase; existence overlaps mitotic metaphase)
- Mbip (MAP3K12 binding inhibitory protein 1): located in, NAS PMID:20562830
- Neil2 (nei like 2 (E. coli)): located in, IDA PMID:15725623
- Nusap1: is active in, IDA PMID:12963707; IBA
- Pkd2 (polycystin 2, transient receptor potential cation channel): located in, IDA PMID:15123714; IEA; ISO
- Sgf29 (SAGA complex associated factor 29): located in, NAS PMID:20562830
- Spag5 (sperm associated antigen 5): located in, IDA PMID:12893248; ISS; IEA; ISO
- Tada2a (transcriptional adaptor 2A): located in, IDA PMID:20562830; NAS PMID:20562830
- Tada3 (transcriptional adaptor 3): located in, IDA PMID:20562830; NAS PMID:20562830
- Tpx2 (TPX2, microtubule-associated): is active in, IBA | located in, ISO; IEA
- Ttc28 (tetratricopeptide repeat domain 28): located in, ISO PMID:23036704
- Wdr5 (WD repeat domain 5): located in, NAS PMID:20562830
- Wnk1 (WNK lysine deficient protein kinase 1): is active in, ISS; IEA; ISO
- Yeats2 (YEATS domain containing 2): located in, IDA PMID:20562830; NAS PMID:20562830
- Zzz3 (zinc finger, ZZ domain containing 3): located in, NAS PMID:20562830

Genes annotated directly: located in, ISO (46):
Poldip2 Ift43 Cdc6 Adrb2 Cd180 Phlpp2 Arhgap6 Ngrn Epb41 Tubb2b Dcdc2a Tfdp2 Tubb4b Tbl1x Dzip1l Tmem9 Tubb6 Dlgap5 Odam Ift88 Cenpe Spesp1 Hnf4g Capg Wapl
Dnali1 Trat1 Fam161a Kmt5b Dctn1 Rangap1 Cdc7 Camsap1 Ncor1 Kif2a Taf1d Cxcr2 Ckap5 Dnaaf5 Slc34a1 Pycr3 Nin Myf6 Gpx2 Ptpn7 Tacc3

Genes annotated directly: located in, ISS; IEA; ISO (21):
Ccdc117 Ccsap Cdc42 Cdk1 Cul3 Dynll1 Ect2 Flcn Hnrnpu Limk2 Lsm14a Mad2l1 Mak Nudc Pkp4 Racgap1 Rtraf Sirt2 Ska3 Tppp Trappc14

Genes annotated directly: is active in, IBA | located in, ISS; IEA; ISO (5):
Klhl22, Knstrn, Mad1l1, Ska1, Spout1

Genes annotated directly: located in, IEA; ISO (33):
Anapc7, Birc6, Ckap2, Cltc, Diaph1, Dpysl2, Gem, Hdac3, Hecw2, Hepacam2, Ikbkg, Katnal1, Katnbl1, Kif20a, Kif22, Kif23, Klhl4, Nudcd2, Numa1, Nup62, Parp4, Pkhd1, Rmdn2, Rps3, Sack1d,
Shcbp1, Tbck, Tbl1xr1, Tubb1, Tubb2a, Tubb3, Tubb4a, Tubb5

Genes annotated directly: located in, ISS; ISO (4):
- Agbl5 (ATP/GTP binding protein-like 5)
- Golga2 (golgin A2)
- Tpr (translocated promoter region, nuclear basket protein)
- Nedd9 (neural precursor cell expressed, developmentally down-regulated gene 9)

Genes annotated directly: is active in, IBA (5):
- Cdc14b (CDC14 cell division cycle 14B)
- Cdc14a (CDC14 cell division cycle 14A)
- Kifc5b (kinesin family member C5B)
- Clasp1 (CLIP associating protein 1)
- Espl1

Complexes and other annotated entities (2):
- GCN5-containing ATAC complex: located in, NAS PMID:20562830
- PCAF-containing ATAC complex: located in, NAS PMID:20562830

Further genes annotated to more specific terms (48):
Arhgef7, Aspm, Aurkb, Bccip, Cdk5rap2, Cep295, Cntrl, Cttn, Dynlt3, Git1, Gpsm2, Haus1, Haus2, Haus4, Haus5, Haus6, Haus7, Haus8, Hsf1, Ik, Kat5, Katna1, Kif18a, Kif18b, Kif20b,
Lzts2, Map10, Map1s, Mapkbp1, Mapre1, Mapre3, Misp, Nsmce1, Or2a7, Plk1, Prc1, Rae1, Rcc2, Rmdn1, Rmdn3, Smc1a, Smc3, Smc6, Stag1, Stag2, Tnks, Tubg1, Ypel5

GO term: mitotic spindle
A spindle that forms as part of mitosis. Mitotic and meiotic spindles contain distinctive complements of proteins associated with microtubules.
Identifier: GO:0072686
Parent terms: is a spindle
Child terms with annotated genes: mitotic spindle astral microtubule (8); centralspindlin complex (3); mitotic spindle pole (41); mitotic spindle midzone (15); mitotic spindle microtubule (16)
